GO term: ITP diphosphatase activity
Species: Arabidopsis thaliana
Database: Gene Ontology annotations
Description: Catalysis of the reaction: ITP + H2O = IMP + H+ + diphosphate.
Identifier: GO:0036220
Synonyms: inosine-5'-triphosphate pyrophosphohydrolase activity; ITP pyrophosphatase activity
Parent terms: is a nucleoside triphosphate diphosphatase activity
Aspect: molecular function
Evidence codes: IBA biological aspect of ancestor; IEA electronic annotation

Genes annotated directly (1):
- AT4G13720 (Inosine triphosphate pyrophosphatase family protein): enables, IEA; IBA
